# delta(3)-delta(2)-enoyl-CoA isomerase activity

Organism: Arabidopsis thaliana
Source: Gene Ontology annotations
Aspect: molecular function
Evidence codes: EXP inferred from experiment; IBA biological aspect of ancestor; IDA direct assay; IEA electronic annotation

Catalysis of the reactions: a (3Z)-enoyl-CoA = a 4-saturated (2E)-enoyl-CoA or a (3E)-enoyl-CoA = a 4-saturated (2E)-enoyl-CoA.

Genes annotated directly (5):
- AIM1 (Enoyl-CoA hydratase/isomerase family): enables, IEA
- HCD1 (3-hydroxyacyl-CoA dehydratase 1): enables, IDA PMID:18657232; IEA; IBA
- IBR10 (indole-3-butyric acid response 10): enables, IDA PMID:18657232; IEA; IBA
- ECI1 (delta(3), delta(2)-enoyl CoA isomerase 1): enables, EXP PMID:18657232; IEA; IBA
- MFP2 (multifunctional protein 2): enables, IEA

Identifier: GO:0004165
Synonyms: delta3-cis-delta2-trans-enoyl-CoA isomerase; delta3-delta2 enoyl-CoA isomerase activity
Parent terms: is a intramolecular oxidoreductase activity, transposing C=C bonds
